Organism: Rattus norvegicus
Source: miEAA, GO Annotations indirect mature

microRNAs (1):
rno-miR-133a-3p

microRNA set: leukocyte apoptotic process (GO:0071887)
